Organism: Xenopus tropicalis
Source: Gene Ontology annotations
Aspect: molecular function
Evidence codes: IBA biological aspect of ancestor; IEA electronic annotation

Genes annotated directly (4):
- cblif: enables, IEA; IBA
- mmut (methylmalonyl-CoA mutase): enables, IEA; IBA
- mtr (5-methyltetrahydrofolate-homocysteine methyltransferase): enables, IEA
- tcn2 (transcobalamin 2): enables, IEA; IBA

GO term: cobalamin binding
Binding to cobalamin (vitamin B12), a water-soluble vitamin characterized by possession of a corrin nucleus containing a cobalt atom.
Identifier: GO:0031419
Synonyms: vitamin B12 binding
Parent terms: is a vitamin binding; is a tetrapyrrole binding; is a heterocyclic compound binding
